Relations of Homo sapiens HIBCH in curated interaction databases, through Pathway Commons

HIBCH interacts with ACAD9 (BioGRID) [PMID 33961781]; ACADM (BioGRID) [PMID 26344197]; ACADVL (IntAct/BioGRID) [PMID 26186194, 28514442, 33961781]; ACOT1 (BioGRID) [PMID 22939629]; ACOT9 (BioGRID) [PMID 26344197]; ALDH6A1 (BioGRID) [PMID 26344197]; ALDH7A1 (BioGRID) [PMID 26344197]; ARRB1 (BioGRID) [PMID 33961781]; C1QBP (BioGRID) [PMID 32877691]; CAB39 (BioGRID) [PMID 26344197]; CENPM (BioGRID) [PMID 33961781]; CIART (BioGRID) [PMID 33961781]; CLIC1 (BioGRID) [PMID 26344197]; CLIC4 (BioGRID) [PMID 26344197]; CLIC5 (BioGRID) [PMID 26344197]; CLPP (BioGRID) [PMID 31056398, 32628020]; COX8A (BioGRID) [PMID 34079125]; CS (BioGRID) [PMID 34079125]; CYP1A1 (BioGRID) [PMID 33961781]; DDX54 (BioGRID) [PMID 33961781]; DSTN (BioGRID) [PMID 26344197]; ECI1 (BioGRID) [PMID 26344197]; ETFRF1 (BioGRID) [PMID 33961781]; FH (BioGRID) [PMID 26344197]; FHIP2B (IntAct) [PMID 34882091].
HIBCH interacts with FLCN (BioGRID) [PMID 33961781]; GATC (IntAct/BioGRID) [PMID 28514442, 33961781]; GATD3 (BioGRID) [PMID 32877691]; GRB2 (IntAct) [PMID 17474147]; GSX1 (BioGRID) [PMID 33961781]; GTF2E2 (IntAct/BioGRID) [PMID 28514442, 33961781]; H2AX (IntAct/BioGRID) [PMID 20000738]; HNRNPH1 (BioGRID) [PMID 26344197]; HNRNPH2 (BioGRID) [PMID 26344197]; HOXC5 (BioGRID) [PMID 33961781]; HSPA8 (BioGRID) [PMID 32687490]; HSPD1 (IntAct/BioGRID) [PMID 29568061]; INS (BioGRID) [PMID 32457219]; IRF2BPL (BioGRID) [PMID 22939629]; LRRK2 (IntAct) [PMID 31046837]; LSM12 (BioGRID) [PMID 26344197]; MKRN2 (IntAct/BioGRID) [PMID 26186194, 28514442, 33961781]; MYG1 (BioGRID) [PMID 26344197]; NAP1L2 (BioGRID) [PMID 33961781]; NEDD8 (BioGRID) [PMID 26344197]; NME2 (BioGRID) [PMID 26344197]; OXLD1 (IntAct/BioGRID) [PMID 26186194, 28514442, 33961781]; PDK1 (IntAct/BioGRID) [PMID 29568061]; POP4 (BioGRID) [PMID 33961781]; PPA2 (BioGRID) [PMID 26344197].
HIBCH interacts with PRCP (BioGRID) [PMID 26344197]; PRKN (BioGRID) [PMID 35256949]; PRORP (BioGRID) [PMID 26186194]; PRR19 (BioGRID) [PMID 33961781]; PSME3 (BioGRID) [PMID 26344197]; RPL35A (BioGRID) [PMID 33961781]; SCRT2 (BioGRID) [PMID 33961781]; SOD1 (BioGRID) [PMID 26344197]; SOX2 (IntAct/BioGRID) [PMID 28514442, 33961781]; TAF1 (BIND) [PMID 12808131]; TBRG4 (BioGRID) [PMID 32877691]; TMEM184A (IntAct/BioGRID) [PMID 28514442, 33961781]; TRIM67 (BioGRID) [PMID 36215168]; TSFM (BioGRID) [PMID 32877691]; UFM1 (BioGRID) [PMID 26344197]; UMPS (BioGRID) [PMID 26344197]; USP47 (BioGRID) [PMID 33961781]; ZRANB1 (BioGRID) [PMID 35944360].